Organism: Danio rerio
Source: FishEnrichr library GO Biological Process GeneRIF Predicted zscore
Set type: genes predicted for the term from their co-expression with genes already linked to it

Genes (83):
ajuba, ak2, apela, aurkb, ccnd1, cdk1, cdk2, cdkn1ca, cenpw, csad, ddx27, ddx39ab, dhfr, dkc1, dld, dpy30, dvl2, eif1axb, eif3ha, eif4ebp3l, elavl1a, ephb4b, esco2, etv4, fbl,
foxa2, gar1, glrx3, gpc4, gpx4a, gspt1l, hars, hdac1, id1, igf1, kri1, lbr, leg1.1, leg1.2, mapk14a, metap2b, mthfd1b, naa10, naca, ncaph, nop10, nup62l, nusap1, panx1a, pcna,
pes1, pgrmc1, plrg1, polr1c, polr1d, prim1, prps1a, ptbp1a, rac1a, rpl22, rpl22l1, rpl36, rps19, ruvbl1, ruvbl2, sae1, sec13, shbg, slc43a1a, smo, smyd5, snai1a, snu13b, sox19a, ssrp1a,
tfa, tomm22, tor1, ttk, ube2ib, unga, utp25, ybx1

Gene list: selenocysteine biosynthetic process (GO:0016260)
